Organism: Canis lupus familiaris
Source: Gene Ontology annotations
Aspect: biological process
Evidence codes: IEA electronic annotation

Genes annotated directly (2):
- GJA5 (gap junction protein alpha 5): involved in, IEA
- RYR2 (ryanodine receptor 2): involved in, IEA

GO term: regulation of atrial cardiac muscle cell action potential
Any process that modulates the frequency, rate or extent of action potential creation, propagation or termination in an atrial cardiac muscle cell contributing to the regulation of its contraction. This typically occurs via modulation of the activity or expression of voltage-gated ion channels.
Identifier: GO:0098910
Parent terms: is a regulation of cardiac muscle cell contraction; is a regulation of cardiac muscle cell action potential; is a regulation of cardiac conduction
Regulates: regulates atrial cardiac muscle cell action potential
